Organism: Mus musculus
Source: MSigDB 2026.2.Mm, Mammalian Phenotype Ontology

Members (42):
Eda, Krt14, Grip1, Limk2, Ace2, Plg, Pltp, Nrtn, Sod1, Zeb1, Trp63, Ppip5k2, Frem1, Col18a1, Foxe3, Pax6, Pitx2, Klhl20, Krt12, Pxdn, Slc4a11, Awat2, Lgr4, Arsb, Chuk,
Krt4, Bmal1, Ctnnb1, Abcb5, Gsdma3, Ash1l, Dstn, Foxc1, Col8a2, Adam17, Dkk2, Msx2, Thbs1, Bnc1, Aqp5, Inhbb, Adcyap1

Gene set: MP_ABNORMAL_CORNEA_EPITHELIUM_MORPHOLOGY
any structural anomaly of the smooth stratified squamous epithelium that covers the outer surface of the cornea
Exact source: MP:0006000
